microRNA set: PAH
Species: Homo sapiens
Database: miEAA, miRTarBase mature

microRNAs (3):
hsa-miR-186-3p hsa-miR-335-5p hsa-miR-590-3p
